congenital disorder of glycosylation type 1EE with or without immunodeficiency
Homo sapiens, GenCC gene-disease validity submissions

Identifier: MONDO:0976261

Genes (1):
- MAN2B2 (mannosidase alpha class 2B member 2): supportive (autosomal recessive, Orphanet) PMID:31775018 PMID:35637269
